# protein kinase activity

Organism: Dictyostelium discoideum
Source: Gene Ontology annotations
Aspect: molecular function
Evidence codes: IBA biological aspect of ancestor; IDA direct assay; IEA electronic annotation; IGI genetic interaction; IMP mutant phenotype; ISS sequence or structural similarity

Catalysis of the phosphorylation of an amino acid residue in a protein, usually according to the reaction: a protein + ATP = a phosphoprotein + ADP.

Genes annotated directly (29):
- spkA-1 (ARK family protein kinase): enables, IDA PMID:14593072; IEA; IBA
- casK (CK2 family protein kinase): enables, IDA (has input casK) PMID:1488055; IEA
- sepA (armadillo repeat-containing protein): enables, IMP (has output SCAR complex) PMID:32745097; IEA
- pdkB (PDK1 family protein kinase): enables, IGI with pdkA PMID:20075071; IEA
- spkA-2 (ARK family protein kinase): enables, IDA PMID:14593072; IEA; IBA
- lkb1 (CAMKL family protein kinase): enables, IDA PMID:22020250; IEA
- krsA (MST subfamily kinase): enables, IDA PMID:16842885; IDA (has input krsA) PMID:16842885
- erkB (ERK subfamily protein kinase): enables, IDA (part of cellular response to cAMP) PMID:8670837; IEA
- qkgA-2 (ROCO family protein kinase): enables, IDA (part of cellular response to cAMP) PMID:21551065; IEA; IBA
- rio2 (RIO family protein kinase): enables, IEA; ISS; IBA
- glkA (GSK family protein kinase): enables, IDA (has input DDB_G0287875) PMID:29355521; IEA
- gskA (GSK family protein kinase): enables, IDA (has input gtaC) PMID:24653039; IEA
- tra1 (PIKK family protein kinase): enables, ISS
- roco4 (ROCO family protein kinase): enables, IDA PMID:22689969; IEA; IBA
- pdkA (PDK1 family protein kinase): enables, IMP PMID:20075071; IEA
- atg1 (ULK family protein kinase): enables, IDA PMID:17031001; IDA (has input atg1) PMID:17031001; IEA
- pkgB (SGK family protein kinase): enables, IMP PMID:20200230; IEA
- mhkA (Alpha kinase family protein): enables, IDA PMID:20197546
- yakA (DYRK family protein kinase): enables, IDA PMID:9584128; IEA
- vwkA (Alpha kinase family protein): enables, IDA PMID:15728726
- rio1 (RIO family protein kinase): enables, ISS
- pyk3 (DPYK family protein kinase): enables, IDA PMID:18657170; IEA; IBA
- aurK (Aurora family protein kinase): enables, IEA; ISS
- qkgA-1 (ROCO family protein kinase): enables, IDA (part of cellular response to cAMP) PMID:21551065; IEA; IBA
- rckA (RGS domain-containing protein): enables, IDA PMID:12686622; IEA; IBA
- svkA (STE20 family protein kinase): enables, IDA PMID:25607232; IDA (has input svkA) PMID:25607232; IDA (has input sevA) PMID:9582328; IDA (has input svkA) PMID:9582328
- atr1 (ATR subfamily protein kinase): enables, ISS PMID:16243037
- dnapkcs (DNA-dependent protein kinase subunit): enables, ISS PMID:16243037
- dgkA (diacylglycerol kinase): enables, IDA PMID:8769416

Genes annotated directly: enables, IEA (140):
- arkA (ARK family protein kinase)
- bud32 (BUD32 family protein kinase)
- cak1-1 (casein kinase I)
- cak1-2 (casein kinase I)
- cdc7 (CDC7 family protein kinase)
- cdk1 (CDC2 subfamily protein kinase)
- cdk10 (CDK family protein kinase)
- cdk11 (CDK family protein kinase)
- cdk5 (CDK family protein kinase)
- cdk7 (CDK family protein kinase)
- cdk8 (CDK family protein kinase)
- cdk9-1 (CDK family protein kinase)
- cdk9-2 (CDK family protein kinase)
- clkA (CLK family protein kinase)
- DDB_G0268078 (RCK family protein kinase)
- DDB_G0268550 (protein kinase, STE group)
- DDB_G0268642 (PEK family protein kinase)
- DDB_G0269628 (hypothetical protein)
- DDB_G0270146 (protein kinase, STE group)
- DDB_G0271402 (LISK family protein kinase)
- DDB_G0271538 (LISK family protein kinase)
- DDB_G0271550 (CAMK1 family protein kinase)
- DDB_G0271682 (ARK family protein kinase)
- DDB_G0272282 (MAST family protein kinase)
- DDB_G0272797 (CDK family protein kinase)
- DDB_G0274007 (CDK family protein kinase)
- DDB_G0274821 (kinase motif-containing protein)
- DDB_G0275057 (CAMK1 family protein kinase)
- DDB_G0276461 (NAK family protein kinase)
- DDB_G0276527 (CAMKL family protein kinase)
- DDB_G0277071 (hypothetical protein)
- DDB_G0277165 (BRSK subfamily protein kinase)
- DDB_G0277449 (SGK family protein kinase)
- DDB_G0277539 (WEE1 family protein kinase)
- DDB_G0278487 (CDK family protein kinase)
- DDB_G0278535 (ARK family protein kinase)
- DDB_G0278665 (protein kinase, TKL group)
- DDB_G0278845 (NDR family protein kinase)
- DDB_G0278901 (protein kinase, STE group)
- DDB_G0279405 (CAMKK family protein kinase)
- DDB_G0279719 (hypothetical protein)
- DDB_G0279831 (CAMK1 family protein kinase)
- DDB_G0280111 (NAK family protein kinase)
- DDB_G0280133 (CAMKL family protein kinase)
- DDB_G0280717 (MAST family protein kinase)
- DDB_G0281331 (hypothetical protein)
- DDB_G0282429 (CAMK1 family protein kinase)
- DDB_G0282777 (hypothetical protein)
- DDB_G0283065 (PEK family protein kinase)
- DDB_G0283821 (protein kinase, STE group)
- DDB_G0283927 (NEK family protein kinase)
- DDB_G0284029 (PKA family protein kinase)
- DDB_G0284251 (protein kinase, STE group)
- DDB_G0284491 (hypothetical protein)
- DDB_G0284661 (CAMK1 family protein kinase)
- DDB_G0286465 (hypothetical protein)
- DDB_G0286627 (protein kinase, STE group)
- DDB_G0286841 (MAST family protein kinase)
- DDB_G0288795 (AKT family protein kinase)
- DDB_G0290859 (NDR family protein kinase)
- DDB_G0291350 (NAK family protein kinase)
- DDB_G0291918 (hypothetical protein)
- DDB_G0292350 (protein kinase, STE group)
- DDB_G0292550 (CDK family protein kinase)
- DDB_G0292624 (CAMK1 family protein kinase)
- DDB_G0293276 (MAST family protein kinase)
- DDB_G0293292 (hypothetical protein)
- DDB_G0293958 (hypothetical protein)
- DDB_G0295843 (hypothetical protein)
- dhkG (HisK family protein kinase)
- drkD (DRK subfamily protein kinase)
- dst2 (STE20 family protein kinase)
- dst4 (STE20 family protein kinase)
- dyrk1 (DYRK family protein kinase)
- dyrk2 (DYRK family protein kinase)
- erkA (ERK subfamily protein kinase)
- fhkA (FHA domain-containing protein)
- fhkB (FHA domain-containing protein)
- fhkC (FHA domain-containing protein)
- fhkD (FHA domain-containing protein)
- fhkE (FHA domain-containing protein)
- fnkA (FNIP repeat-containing protein)
- fnkB (FNIP repeat-containing protein)
- fnkE (FNIP repeat-containing protein)
- gdt1 (GDT family protein kinase)
- gdt2 (GDT family protein kinase)
- gdt4 (GDT family protein kinase)
- gdt6 (GDT family protein kinase)
- gdt8 (GDT family protein kinase)
- gdt9 (GDT family protein kinase)
- ifkA (GCN2 subfamily protein kinase)
- ifkB (GCN2 subfamily protein kinase)
- ifkC (GCN2 subfamily protein kinase)
- iksA (IKS family protein kinase)
- ireA (IRE family protein kinase)
- mekA (MAP kinase kinase)
- mkcA (MKC subfamily protein kinase)
- mkcB (MKC subfamily protein kinase)
- mkcC (MKC subfamily protein kinase)
- mkcD (MKC subfamily protein kinase)
- mkcE (MKC subfamily protein kinase)
- mkcF (MKC subfamily protein kinase)
- mkkA (F-box-containing protein)
- mlkA (CAM kinase)
- mrkB (CAMKL family protein kinase)
- mrkC (CAMKL family protein kinase)
- ndrA (NDR family protein kinase)
- ndrB (NDR family protein kinase)
- ndrD (NDR family protein kinase)
- nek2 (NEK family protein kinase)
- nek3 (NEK family protein kinase)
- nek4 (NEK family protein kinase)
- pakE (PAKL subfamily protein kinase)
- pakF (PAKL subfamily protein kinase)
- pakG (PAKL subfamily protein kinase)
- pakH-1 (PAKL subfamily protein kinase)
- pakH-2 (PAKL subfamily protein kinase)
- pats1 (ROCO family protein kinase)
- pkaC (PKA family protein kinase)
- pkaD (PKA family protein kinase)
- pkbA (AKT family protein kinase)
- pkgA (MAST family protein kinase)
- pkgC (protein kinase 3)
- plk (polo family protein kinase)
- prpf4B (DYRK family protein kinase)
- pXi (CAMK1 family protein kinase)
- roco10 (Kelch repeat-containing protein)
- roco9 (ROCO family protein kinase)
- samkA (SAM domain-containing protein)
- samkB (SAM domain-containing protein)
- shkA (SH2 domain-containing protein)
- shkB (SH2 domain-containing protein)
- shkC (SH2 domain-containing protein)
- shkD (SH2 domain-containing protein)
- shkE (SH2 domain-containing protein)
- sky1 (SRPK family protein kinase)
- slob1 (FVYE domain-containing protein)
- snfA (AMP-activated protein kinase alpha subunit)
- tsuA (ULK family protein kinase)
- vps15 (VPS15 family protein kinase)

Genes annotated directly: enables, IEA; IBA (45):
kinY DDB_G0290471 DDB_G0287001 DDB_G0278909 roco5 DDB_G0272092 kinX drkB DDB_G0282895 drkC pyk4 roco11 DDB_G0267514 DDB_G0272254 DDB_G0281745 DDB_G0286997 DDB_G0282963 DDB_G0267686 gbpC DDB_G0285463 DDB_G0288147 DDB_G0283397 DDB_G0280131 DDB_G0291516 gefX
roco7 splA roco6 DDB_G0278521 DDB_G0291842 zakA phg2 DDB_G0275165 kxcA DDB_G0291133 roco8 drkA DDB_G0278509 splB DDB_G0268876 DDB_G0291664 DDB_G0267566 DDB_G0280461 DDB_G0276181 kxcB

Genes annotated directly: enables, IBA (5):
bub1, DDB_G0290621, DDB_G0281931, DDB_G0282417, slob2

Further genes annotated to more specific terms (73):
dhkA, DDB_G0280855, DDB_G0292734, dst3, tor, thyB, DDB_G0291424, pakA, pakB, dhkB, DDB_G0283301, dhkE, pip5k3, dhkF, DDB_G0283337, DDB_G0281291, mrkA, cpnE, mps1, DDB_G0270056, DDB_G0279597, twfA, smg1, irlE, DDB_G0284881,
DDB_G0280557, dhkM, ndrC, DDB_G0292354, fray2, ak1, DDB_G0288367, irlA, dhkK, dhkL, DDB_G0286481, irlF-1, DDB_G0280193, fray1, DDB_G0273811, samkC, DDB_G0280559, DDB_G0268656, irlF-2, DDB_G0273339, DDB_G0293184, DDB_G0290305, gnrC, dhkD, irlC,
DDB_G0274613, DDB_G0270444, DDB_G0277989, DDB_G0293792, pakD, DDB_G0268526, irlB-2, dst1, mhkD, mhkC, dhkI-1, DDB_G0280643, samkD, dokA, irlB-1, rdeA, dhkC, irlD, krsB, dhkJ, pakC, dhkH, mhkB

Identifier: GO:0004672
Parent terms: is a kinase activity; is a phosphotransferase activity, alcohol group as acceptor; is a catalytic activity, acting on a protein
Child terms with annotated genes: protein histidine kinase activity (19); protein serine/threonine kinase activity (251); protein serine/threonine/tyrosine kinase activity (12); protein tyrosine kinase activity (27); histidine phosphotransfer kinase activity (5); transmembrane receptor protein kinase activity (2); histone kinase activity (1); cyclin-dependent protein kinase activity (13); protein serine kinase activity (219)
